ZNF273 (zinc finger protein 273)
Homo sapiens, ChEA3 tissue library, muscle

Content: genes co-expressed with the factor in samples of this tissue

Co-expressed genes (300):
ZNF383 ZNF774 ACSL6 MEIOC PXMP4 CATSPER2 TAF8 DMAC2L ZNF429 C2orf92 TCEANC2 MTO1 SPIB NANOG MCPH1 ZNF7 DRC8 ZNF506 LRRC74B ABCC9 CASP10 GADL1 COL28A1 USHBP1 ZNF100
SLC25A45 TTC7B HYKK HINFP RPS6KA5 SCART1 C15orf40 LY9 NWD1 SPN KIR3DX1 TCEANC ZNF891 HCAR1 ZNF713 ZNF19 AC024560.3 TMEM192 MCF2L2 SPP2 CYP4F8 SPRYD4 MRPS17P1 KLRK1 AMN1
NRDE2 ZNF169 SGK3 SLC35E3 BORCS8 RPS6KL1 NLRC3 RP11-286N22.8 ZNF674 AKR1B15 NPFFR1 HTRA4 LINC02898 TMEM182 RP11-526A4.1 PIGL SLC24A4 FBXO48 PPP5D1P STARD8 GABPB2 ZNF527 RP5-1063M23.3 CRX CTCFL
SSTR2 CYB5R5 RP11-586D19.1 SLC22A20P L2HGDH AC073333.1 ZNF445 ARL17B ZBTB8B CHST12 ZNF554 UGT1A1 PLPP2 CAPS FRRS1L GOLGA8R MED9 CATSPERB METTL21A THAP6 ZBTB25 RASGRP3 DLEU1 SH2D3A RP11-47I22.4
RP5-1000K24.2 SLC28A2 BCAS3 MORN3 FAM221A TCF23 ALOX12P2 UNC79 HYPK CFAP97D1 CTD-2554C21.2 VWA5B1 FUT1 ATP1A4 CA5A ASPA KIF6 TSEN2 ZNF385C ZNF493 RP11-111M22.2 DHODH SLC25A16 SEC14L6 PSMG4
CCDC198 ZNF70 NQO2 INO80C RP11-307A17.2 TSPAN10 SCLY FAM47E CAPS2 RP11-568K15.1 GPR155 ZNF793 SLFN12L MACROD2 IKZF3 ZNF549 CFAP221 P2RX5-TAX1BP3 SIGLEC10 ZNF440 TMEM236 NKAP ZNF101 TOGARAM2 METTL2B
NLRP12 ZNF665 DISP2 LRRTM4 SHPRH ATP9B UPB1 RP11-231P20.2 ACSF3 C2orf81 SLC27A5 RNF125 HAMP ZNF26 WHAMMP3 AC009060.1 CDC20B AC004813.1 CCDC30 GTF2IP7 ANKS4B ZNF519 C12orf76 SACK1F LAIR1
C12orf60 BBS5 SLC4A5 RP11-192H23.4 TSLIG3C NUGGC HLA-DQA1 KLF8 RP11-124L9.2 ZNF670-ZNF695 RBM28 ZNF280D LAT2 PARP15 TMEM116 OPA3 BX004987.1 LRRC57 IL12RB1 ZNF483 ZC3H12D ACKR2 RP11-10O17.1 SLC6A20 ACBD7
GLIPR1L2 DNAAF1 ZNF347 GSTO2 C4orf36 ZNF430 CCDC125 NEK5 PTPN7 MAPKAPK5 FAM186A MRPS5 ZNF620 RPAP2 EYS LINC02210 FRK SV2B OLA1P3 CYP3A5 POLR1HASP LCN15 CYP1A2 HSD17B2 NFX1
HTN3 RP1-76C18.1 STRC IZUMO1 RP11-455G16.1 AP003068.18 MYCBPAP RSKR GTF2IRD2 MTARC1 METTL8 WDR97 CCR4 LRRC28 SLC14A2 CLN3 RASEF CCDC180 HELB CIITA C4BPB NOPCHAP1 SMG1P7 SPATA6L EPPIN
BCLAF3 CTB-134H23.3 MOGAT3 CFAP74 FAM228B ZNF431 ZNF675 RIC3 KLRD1 GYG2P1 ITK ASB18 EFCAB3 HECW1 TTC16 RP11-153I24.5 KIAA2012 AL136097.1 XPNPEP3 GALR1 SLC37A2 TPH2 FSIP2 RP11-9J18.1 DDX25
AC008072.1 SHC4 RP11-402K9.1 NCMAP CATSPERG OR7D2 RDH16 KCNG4 DPH6 NIBAN3 KPNA5 FAM241A AC073065.3 KCNMB1 ERVW-1 PKD1L2 FGF13 AC156455.2 DRC3 ZNF471 ORC4 WDPCP ADGRF1 ADAMTSL3 DGKG
